PRLHR (Homo sapiens): relations recorded in MSigDB transcription factor motif sets

PRLHR has its expression controlled by JUN; REST; SMAD3; ZEB1.